# regulation of phosphatidylinositol 3-kinase/protein kinase B signal transduction

Organism: Bos taurus
Source: Gene Ontology annotations
Aspect: biological process
Evidence codes: IBA biological aspect of ancestor; IEA electronic annotation; ISS sequence or structural similarity

Any process that modulates the frequency, rate or extent of phosphatidylinositol 3-kinase/protein kinase B signal transduction.

Genes annotated directly (7):
- CEP55 (centrosomal protein 55): involved in, IEA
- DIPK2A (divergent protein kinase domain 2A): involved in, IBA; IEA
- FBXL2 (F-box and leucine rich repeat protein 2): involved in, ISS; IEA
- MTOR (mechanistic target of rapamycin kinase): involved in, IEA
- NTRK2 (neurotrophic receptor tyrosine kinase 2): involved in, IEA
- PPP1R16B (protein phosphatase 1 regulatory subunit 16B): involved in, IBA; IEA
- PTPN13 (protein tyrosine phosphatase non-receptor type 13): involved in, IBA

Further genes annotated to more specific terms (115):
WNT5A CCDC88A ADRA2B CSF1R HGF MAZ SRC SEMA3E FGF2 C1QBP BANK1 SIRT1 PDGFA FGFR3 WNT16 INS ANGPT1 RTN4 THPO PDPK1 THBS1 GFRAL FSHR STOX1 SEMA4D
PRR5L HCST TGFB2 LAMA1 TYRO3 SFRP5 RAMP3 AMBRA1 DAG1 GPER1 GDF15 MSTN RELN MUL1 PECAM1 CSF3 PHLPP1 PTPRJ CCL5 ITGB1BP1 TWIST1 PRKD1 IL26 PLEKHA1 MAGI2
MTDH NHERF1 PPP2CA SELP PDGFRB NEDD4 PPP2R1A CIB1 UNC5B MYOC TEK HYAL2 CHI3L1 EXTL3 PHB1 IL1B ARRB2 SH2B3 GATA3 NOP53 FN1 PIK3IP1 INPP5K HAX1 EPHA7
FLCN HCLS1 IRS2 FLT1 VAV1 PIK3CA WDR91 IGF1R NKX3-1 KDR IGF1 MMP3 PLXNB1 CD19 MYDGF PIK3CB THEM4 EPHA8 F2R IGF2 TGFB1 LEP ENG RICTOR GAS6
EGFR HBEGF ADRA2A GCNT2 SPRY2 JAK2 PARK7 HPSE STAMBP PHLDA3 F2RL1 AKT1 TREM2 FKBP5 USP49

Identifier: GO:0051896
Synonyms: regulation of phosphatidylinositol 3-kinase signaling/protein kinase B signal transduction; regulation of PI3K-PKB/Akt pathway; regulation of PI3K/Akt signal transduction; regulation of PI3K/PKB signal transduction
Parent terms: is a regulation of intracellular signal transduction
Regulates: regulates phosphatidylinositol 3-kinase/protein kinase B signal transduction
Child terms with annotated genes: positive regulation of phosphatidylinositol 3-kinase/protein kinase B signal transduction (88); negative regulation of phosphatidylinositol 3-kinase/protein kinase B signal transduction (32)
